Curated Gene Ontology annotations of one organism
Evidence codes: EXP inferred from experiment

membrane (cellular component, GO:0016020)
- hyuP (Hydantoin permease): located in, EXP PMID:16621827

Organism: Microbacterium maritypicum
